# dGTP

Organism: Homo sapiens
Source: Harmonizome dataset MW Enzyme Metabolite Associations
Set type: metabolite
Association: protein-metabolite associations from low-throughput or high-throughput metabolomics studies
Measurement: association by data aggregation

A purine 2'-deoxyribonucleoside 5'-triphosphate having guanine as the nucleobase. (Chemical Entities of Biological Interest Ontology, CHEBI_16497)

Genes (7):
- NME2 (NME/NM23 nucleoside diphosphate kinase 2)
- NME4 (NME/NM23 nucleoside diphosphate kinase 4)
- NME1 (NME/NM23 nucleoside diphosphate kinase 1)
- PKM (pyruvate kinase M1/2)
- NME1-NME2 (NME1-NME2 readthrough)
- PKLR (pyruvate kinase L/R)
- NME6 (NME/NM23 nucleoside diphosphate kinase 6)

Link: https://www.kegg.jp/entry/C00286
